GO term: cyclin-dependent protein kinase activity
Species: Nakaseomyces glabratus CBS 138
Database: Gene Ontology annotations
Description: Cyclin-dependent catalysis of the phosphorylation of an amino acid residue in a protein, usually according to the reaction: a protein + ATP = a phosphoprotein + ADP.
Identifier: GO:0097472
Parent terms: is a protein kinase activity
Child terms with annotated genes: cyclin-dependent protein serine/threonine kinase activity (1)
Aspect: molecular function
Evidence codes: IEA electronic annotation

Genes annotated directly (2):
- CAGL0H07535g: enables, IEA
- CAGL0H10318g: enables, IEA
